CLDN10 (Homo sapiens): relations recorded in curated interaction databases

CLDN10 interacts with ATE1 (IntAct/BioGRID) [PMID 26186194, 28514442, 33961781]; BEST2 (IntAct/BioGRID) [PMID 32296183]; CISD2 (IntAct/BioGRID) [PMID 32296183]; ECPAS (BioGRID) [PMID 33961781]; FGF1 (IntAct/BioGRID) [PMID 26186194, 28514442, 33961781]; GOPC (BioGRID) [PMID 33961781]; H1-5 (IntAct/BioGRID) [PMID 30021884]; HSD17B13 (IntAct/BioGRID) [PMID 32296183]; HTR4 (IntAct/BioGRID) [PMID 28298427]; LMNA (BioGRID) [PMID 24623722]; OPRM1 (IntAct/BioGRID) [PMID 32296183]; PANK4 (BioGRID) [PMID 33961781]; PEX12 (IntAct/BioGRID) [PMID 32296183]; PRKCA (BioGRID) [PMID 33961781]; RAB29 (BioGRID) [PMID 33961781]; REEP1 (IntAct/BioGRID) [PMID 32296183]; SRC (BioGRID) [PMID 33961781]; STX17 (BioGRID) [PMID 33961781]; TELO2 (BioGRID) [PMID 33961781]; TMEM14B (IntAct/BioGRID) [PMID 32296183]; TMEM263 (BioGRID) [PMID 33961781]; TMEM9 (IntAct/BioGRID) [PMID 32296183]; VKORC1 (BioGRID) [PMID 21103663].